microRNA set: CCUGCUG
Species: Homo sapiens
Database: miEAA, miRBase Seed family mature

microRNAs (2):
hsa-miR-370-3p, hsa-miR-6893-3p
